Organism: Schizosaccharomyces pombe
Source: PomBase single-locus phenotype annotations

Genes whose perturbation gives this phenotype (58):
- ppr3 (PPR repeat-containing protein Ppr3): ppr3delta (deletion, Western blot assay) PMID:21727087
- tor2 (TORC1 serine/threonine protein kinase Tor2): tor2-13 (amino_acid_mutation, Not assayed or wild type, Western blot assay) PMID:38051102; tor2-L2048S (amino_acid_mutation, Not assayed or wild type, Western blot assay) PMID:38051102
- mis17 (kinetochore protein Mis17): mis17-362 (amino_acid_mutation, Not assayed or wild type, microscopy) PMID:30967422
- iec3 (Ino80 complex subunit Iec3): iec3delta (deletion, Western blot assay) PMID:33378674
- cwf10 (GTPase Cwf10): cwf10-NTE (partial_amino_acid_deletion, Not assayed or wild type, cell growth assay) PMID:24014766
- dcr1 (dicer): dcr1delta (deletion, Western blot assay) PMID:24095277
- hap2 (Ino80 complex subunit): hap2delta (deletion, Western blot assay) PMID:33378674
- cay1 (cactin): cay1delta (deletion, Western blot assay) PMID:36095128
- rad3 (ATR checkpoint kinase Rad3): rad3delta (deletion, Western blot assay) PMID:17531813
- mrh5 (RNA helicase): mrh5delta (deletion, Western blot assay) PMID:34634819; mrh5-G230E (amino_acid_mutation, Not assayed or wild type, Western blot assay) PMID:34634819
- mcm4 (MCM DNA helicase complex subunit Mcm4): mcm4-tstd (fusion_or_chimera, Not assayed or wild type, Western blot assay) PMID:11854402
- bqt4 (integral nuclear inner membrane protein Bqt4): bqt4-C369-425 (partial_amino_acid_deletion, Not assayed or wild type, microscopy) PMID:37694715
- ppt1 (para-hydroxybenzoate--polyprenyltransferase Ppt1): ppt1delta (deletion, Western blot assay) PMID:33232355
- spt5 (DSIF transcription elongation factor complex subunit Spt5): spt5delta-CTR (partial_amino_acid_deletion, Not assayed or wild type, Western blot assay) PMID:32366382; spt5-CTD-T1A(7) (amino_acid_insertion_and_deletion, Not assayed or wild type, Western blot assay) PMID:32366382
- spa2 (GTPase-activating protein): spa2(1-500) (partial_amino_acid_deletion, Not assayed or wild type, microscopy) PMID:40931936; spa2(1-305) (partial_amino_acid_deletion, Not assayed or wild type, microscopy) PMID:40931936; spa2deltaFAT1 (partial_amino_acid_deletion, Not assayed or wild type, microscopy) PMID:40931936; 3 more
- sfp1 (transcription factor Sfp1): sfp1delta (deletion, Co-immunoprecipitation experiment) PMID:38051102; sfp1delta (deletion, Western blot assay) PMID:38051102
- sty1 (mitogen-activated protein kinase Sty1): sty1delta (deletion, microscopy) PMID:32023460
- iec1 (Ino80 complex subunit Iec1): iec1delta (deletion, Western blot assay) PMID:33378674
- yta12 (m-AAA protease Yta12): yta12delta (deletion, Western blot assay) PMID:35820914
- cdc3 (profilin): cdc3-124 (amino_acid_mutation, Not assayed or wild type, Western blot assay) PMID:32915139
- dsc1 (ubiquitin-protein ligase E3): dsc1delta (deletion, Western blot assay) PMID:27655872
- cdc25 (protein tyrosine phosphatase Cdc25): cdc25-22 (amino_acid_mutation, Not assayed or wild type, Western blot assay) PMID:9383050
- sls1 (translation factor Sls1): sls1delta (deletion, Western blot assay) PMID:34634819
- cdc13 (G2/M B-type cyclin Cdc13): cdc13+ (wild_type, Knockdown, Western blot assay) PMID:12093738
- sum3 (translation initiation RNA helicase Sum3): ded1-1D5 (unknown, Not assayed or wild type, Western blot assay) PMID:10725227
- sde2 (splicing regulator Sde2): sde2delta (deletion, Western blot assay) PMID:36095128
- tpx1 (thioredoxin peroxidase Tpx1): tpx1delta (deletion, Western blot assay) PMID:22245228
- tor1 (TORC2 serine/threonine protein kinase Tor1): tor1delta (deletion, Western blot assay) PMID:41501458
- syb1 (synaptobrevin family receptor): syb1-C98R (amino_acid_mutation, Knockdown, microscopy) PMID:23709180
- sec3 (exocyst complex subunit Sec3): sec3-913 (amino_acid_mutation, Not assayed or wild type, Western blot assay) PMID:28765280
- pof8 (LARP7 family RNA-binding protein Pof8/Lar7): pof8-R343A (amino_acid_mutation, Not assayed or wild type, Western blot assay) PMID:29422503; pof8-[delta390-402] (partial_amino_acid_deletion, Not assayed or wild type, Western blot assay) PMID:29422503; pof8-Y330A (amino_acid_mutation, Not assayed or wild type, Western blot assay) PMID:29422503; 2 more
- nuc2 (anaphase-promoting complex TPR lobe subcomplex subunit Apc3): nuc2-ts (unknown, Not assayed or wild type, Western blot assay) PMID:9383050
- swi1 (replication fork protection complex subunit Swi1): swi1-DDT-h1 (amino_acid_mutation, Not assayed or wild type, Western blot assay) PMID:22952839; swi1-delta-DDT (partial_amino_acid_deletion, Not assayed or wild type, Western blot assay) PMID:22952839
- dnt1 (nucleolar protein Dnt1): dnt1delta (deletion, Western blot assay) PMID:36108046
- mmi1 (YTH family RNA-binding protein Mmi1): mmi1-W372D (amino_acid_mutation, Not assayed or wild type, Western blot assay) PMID:28765164; mmi1-W372A (amino_acid_mutation, Not assayed or wild type, Western blot assay) PMID:28765164
- ter1 (ncRNA): ter1-delta(25-1135)::ura4+-tk (partial_nucleotide_deletion, Null, Western blot assay) PMID:29422503
- cdc8 (tropomyosin): cdc8-110 (amino_acid_mutation, Not assayed or wild type, Western blot assay) PMID:32915139
- cbp7 (protein Cbp7): cbp7delta (deletion, Western blot assay) PMID:34634819
- coq11 (ubiquinone biosynthesis protein Coq11): coq11delta (deletion, Western blot assay) PMID:37156397
- rng10 (protein Rng10): rng10(751-1038) (partial_amino_acid_deletion, Not assayed or wild type, microscopy) PMID:27385337; rng10(201-1038) (partial_amino_acid_deletion, Not assayed or wild type, microscopy) PMID:27385337; rng10(451-1038) (partial_amino_acid_deletion, Not assayed or wild type, microscopy) PMID:27385337
- rbd2 (rhomboid protease Rbd2): rbd2-G246R (amino_acid_mutation, Not assayed or wild type, Western blot assay) PMID:27655872; rbd2-G244R (amino_acid_mutation, Not assayed or wild type, Western blot assay) PMID:27655872
- lem2 (LEM domain nuclear inner membrane protein Heh1/Lem2): lem2delta (deletion, Western blot assay) PMID:26746798
- hsp90 (Hsp90 chaperone): hsp90-G84C (amino_acid_mutation, Not assayed or wild type, reporter gene assay) PMID:32499408
- ppr2 (PPR repeat-containing protein Ppr2): ppr2delta (deletion, Western blot assay) PMID:21727087
- wat1 (TOR complex subunit Wat1): wat1-17 (amino_acid_mutation, Not assayed or wild type, Western blot assay) PMID:36481249
- coq12 (NADH-dependent flavin oxidoreductase): coq12delta (deletion, Western blot assay) PMID:37156397
- lon1 (Lon protease): lon1delta (deletion, Western blot assay) PMID:35820914
- ppr1 (PPR repeat-containing protein Ppr1): ppr1delta (deletion, Western blot assay) PMID:21727087
- nht1 (Ino80 complex HMG box subunit Nht1): nht1delta (deletion, Western blot assay) PMID:33378674; nht1delta (deletion, microscopy) PMID:33378674
- pcp1 (gamma tubulin complex linker, pericentrin/kendrin Pcp1): pcp1-14 (amino_acid_mutation, Not assayed or wild type, Western blot assay) PMID:24937146
- rga7 (Rho-type GTPase-activating protein Rga7): rga7(1-320)-PIP2+core (amino_acid_deletion_and_mutation, Knockdown, Western blot assay) PMID:30840879; rga7(1-320)-PIP2 (amino_acid_deletion_and_mutation, Knockdown, Western blot assay) PMID:30840879; rga7delta (deletion, microscopy) PMID:27385337; 1 more
- prf1 (RNA polymerase II-associated Paf1 complex protein): prf1-R227A (amino_acid_mutation, Not assayed or wild type, Western blot assay) PMID:32366382; prf1-R262E (amino_acid_mutation, Not assayed or wild type, Western blot assay) PMID:32366382
- wee1 (protein kinase Wee1): wee1-50 (amino_acid_mutation, Not assayed or wild type, Western blot assay) PMID:8799851
- tls1 (splicing factor Tls1): tls1delta (deletion, Western blot assay) PMID:36095128
- ppr4 (translation regulator Ppr4): ppr4delta (deletion, Western blot assay) PMID:21727087
- seb1 (poly(A)site selection protein Seb1): seb1-1 (nucleotide_mutation, Not assayed or wild type, reporter gene assay) PMID:24013500
- srw1 (substrate-specific mitotic G1 APC coactivator Srw1/Ste9): srw1+ (wild_type, Overexpression, Western blot assay) PMID:10921876
- pat1 (serine/threonine protein kinase Ran1/Pat1): pat1-114 (amino_acid_mutation, Not assayed or wild type, Co-immunoprecipitation experiment) PMID:9201720

Further genes annotated to more specific terms (275):
abo1, ace2, ada2, alm1, alp1, alp11, alp16, any1, aph1, arp2, art1, asf1, ash2, asp1, atf1, atp1, atp2, bgs3, blt1, bqt3, brc1, brl1, brl2, bub3, bzz1,
cam1, cbp1, cbp6, cdc10, cdc12, cdc18, cdc2, cdc20, cdc48, cdr2, cds1, cdt2, cgs1, chk1, chp1, ckk2, clc1, clr4, cmk1, cnp1, cox18, cpc2, crp79, csk1, csx1,
ctu1, ctu2, cuf2, cut4, cut9, dhp1, dis2, dlc1, dma1, dni2, ecm33, efr3, elp3, elp6, fxn1, gad8, gcn1, gcn5, gef2, ggt1, git3, gma12, gmh3, grx1, gsa1,
gst1, gst3, hcn1, hhf1, hhf2, hhf3, hhp2, hip1, hip3, hst2, htb1, hus1, hus5, imp2, int6, ire1, ksg1, lam2, leo1, lkh1, lsd1, mad1, mad2, mad3, mal3,
mas5, mat1-Mc, mcm2, mcm5, mcm6, mcm7, mcp7, mcs4, mcs6, mdn1, mei4, mes1, mga2, mis3, mob2, moe1, mpa1, mph1, mrc1, mre11, mrf1, mss116, mss51, mtf2, mti2,
mtl2, mtq2, myo52, myp2, nam1, nap1, ngg1, npr2, npr3, nrd1, nro1, nse2, nse6, nuc1, nup124, nup132, nup60, nup61, nxt3, oca3, ofd1, orc5, pab1, paf1, pap1,
pcf1, pcn1, pcr1, pdk1, pfd1, pfd3, pho8, php4, pim1, pka1, pli1, plo1, pmh1, pmt3, pob3, pol1, ppa1, ppk32, ppr10, prz1, psm1, psm3, pts1, pyp1, rad1,
rad17, rad24, rad31, rad8, rad9, rap1, red1, rga2, rga4, rga6, rgf1, rho1, rhp6, rna14, rnc1, rng2, rng8, rng9, rpb3, rpb4, rpb7, rpn11, rpn12, rps23, rps2302,
rrf1, rst2, sam1, sbg1, scp1, sdc1, sds22, sds23, sep1, set1, set2, set3, shf1, shg1, shk2, shy1, sid4, slm9, slp1, slx8, smi1, smn1, snu4, sod1, spf1,
spo14, SPOM_SPAC12B10.01C, spp1, spt20, sre1, srk1, srp54, ssb1, ssb3, ssp1, ssp2, ste13, ste20, swd1, swd2, swd22, swd3, swi3, swi6, tbc1, tel2, tht1, tif211, tip1, tom70,
trm112, trm9, trr1, trx1, trx2, tsn1, uba2, ubc11, ubp12, ubp15, ubp16, ubp2, ubp3, ump1, vam6, vid21, vps11, win1, wis1, wis4, wsc1, ync13, ypt5, zas1, zfs1

Phenotype: decreased protein level
A cell phenotype in which the amount of protein measured in a cell is lower than normal. Total protein or a specific protein may be affected.
Identifier: FYPO:0000835
Synonyms: reduced protein level
Parent terms: is a altered protein level; is a decreased level of substance in cell
Child terms with annotated genes: decreased protein level during cellular response to nitrogen starvation (13); decreased protein level during vegetative growth (280); decreased protein level in germinating spore (4); protein absent from cell (26); decreased protein level during G0 (5); decreased protein level in stationary phase (2); decreased protein level during meiosis II (2); decreased protein level during meiosis I (2); decreased protein level during meiotic cell cycle (6); decreased protein level during mating (2)
